Organism: Homo sapiens
Source: miEAA, GO Annotations indirect mature

microRNAs (74):
- hsa-miR-98-5p
- hsa-miR-5584-3p
- hsa-miR-526b-3p
- hsa-miR-3124-3p
- hsa-miR-1255b-5p
- hsa-miR-4277
- hsa-miR-92a-3p
- hsa-miR-132-3p
- hsa-miR-4500
- hsa-miR-106a-5p
- hsa-miR-4735-5p
- hsa-miR-505-3p
- hsa-miR-10a-5p
- hsa-miR-519c-3p
- hsa-miR-10b-5p
- hsa-miR-320a-3p
- hsa-miR-4796-3p
- hsa-miR-4733-3p
- hsa-miR-548ao-5p
- hsa-miR-17-5p
- hsa-miR-5583-5p
- hsa-miR-623
- hsa-miR-597-5p
- hsa-miR-6832-3p
- hsa-miR-4673
- hsa-miR-6744-5p
- hsa-miR-548t-5p
- hsa-miR-361-5p
- hsa-miR-335-5p
- hsa-let-7d-5p
- hsa-miR-490-5p
- hsa-miR-3937
- hsa-miR-519d-3p
- hsa-miR-548ax
- hsa-let-7c-5p
- hsa-miR-519a-3p
- hsa-miR-21-5p
- hsa-miR-4275
- hsa-miR-106b-5p
- hsa-miR-1911-3p
- hsa-miR-548az-5p
- hsa-miR-211-5p
- hsa-miR-3180-5p
- hsa-miR-143-5p
- hsa-let-7g-5p
- hsa-miR-5006-3p
- hsa-miR-7844-5p
- hsa-miR-22-5p
- hsa-let-7f-5p
- hsa-miR-592
- hsa-miR-93-5p
- hsa-miR-4645-5p
- hsa-let-7e-5p
- hsa-miR-605-5p
- hsa-miR-130b-3p
- hsa-miR-519b-3p
- hsa-miR-202-3p
- hsa-miR-4436b-5p
- hsa-miR-3609
- hsa-miR-498-5p
- hsa-miR-4755-5p
- hsa-miR-3129-3p
- hsa-miR-204-5p
- hsa-let-7i-5p
- hsa-miR-20b-5p
- hsa-let-7a-5p
- hsa-miR-676-5p
- hsa-let-7b-5p
- hsa-miR-548ah-5p
- hsa-miR-1255a
- hsa-miR-20a-5p
- hsa-miR-4446-5p
- hsa-miR-4458
- hsa-miR-5011-3p

microRNA set: corticospinal tract morphogenesis (GO:0021957)
